# NAD+ catabolic process

Organism: Homo sapiens
Source: Gene Ontology annotations
Aspect: biological process
Evidence codes: IBA biological aspect of ancestor; IDA direct assay; IEA electronic annotation

The chemical reactions and pathways resulting in the breakdown of nicotinamide adenine dinucleotide (NAD+), a coenzyme that interconverts with its reduced form, NADH, in many redox and catabolic reactions.

Genes annotated directly (5):
- NNMT (nicotinamide N-methyltransferase): involved in, IEA
- NUDT12 (nudix hydrolase 12): acts upstream of or within, IDA PMID:12790796 | involved in, IDA PMID:12790796; IBA
- NUDT17 (nudix hydrolase 17): involved in, IBA
- PARP14 (poly(ADP-ribose) polymerase family member 14): involved in, IEA
- SARM1 (sterile alpha and TIR motif containing 1): involved in, IDA PMID:25908823; IDA PMID:27671644; IDA PMID:28334607; IDA PMID:31128467; 7 more

Identifier: GO:0019677
Synonyms: NAD (oxidized) catabolic process; NAD (oxidized) catabolism; NAD (reduced) catabolic process; NAD (reduced) catabolism; NAD breakdown; NAD catabolic process
Parent terms: is a purine nucleotide catabolic process; is a pyridine nucleotide catabolic process; is a NAD+ metabolic process
